PMC10944252__F2
Homo sapiens, Harmonizome dataset PFOCR Pathway Figure Associations 2024

Enrichment analysis of KEGG signaling pathway, hub gene screening and PPI network analysis based on Genemania database (Pathway Figure Optical Character Recognition, )

Study: PMC10944252
Link: https://pfocr.wikipathways.org/figures/PMC10944252__F2.html
Set type: pathway
Association: protein-pathway associations extracted from figures in published literature
Measurement: association by literature curation

Genes (13):
- MRPS12 (mitochondrial ribosomal protein S12)
- RPS24 (ribosomal protein S24)
- MRPL24 (mitochondrial ribosomal protein L24)
- RPL27 (ribosomal protein L27)
- MRPS15 (mitochondrial ribosomal protein S15)
- PA2G4 (proliferation-associated 2G4)
- EEF2 (eukaryotic translation elongation factor 2)
- RPL27A (ribosomal protein L27a)
- NHP2 (NHP2 ribonucleoprotein)
- BMS1 (BMS1 ribosome biogenesis factor)
- RPS3A (ribosomal protein S3A)
- WDR36 (WD repeat domain 36)
- EMG1 (EMG1 N1-specific pseudouridine methyltransferase)
